RP13-638C3.4
Homo sapiens, miEAA, NPInter precursor

microRNAs (3):
- hsa-mir-194-2
- hsa-mir-150
- hsa-mir-6766
